# regulation of systemic arterial blood pressure by baroreceptor feedback

Organism: Mus musculus
Source: Gene Ontology annotations
Aspect: biological process
Evidence codes: IMP mutant phenotype

The neural regulation of blood pressure in which baroreceptors sense the amount of stretch occurring in vessels and respond to the input via central nervous system control.

Genes annotated directly (1):
- Nav2 (neuron navigator 2): acts upstream of or within, IMP PMID:20184720

Further genes annotated to more specific terms (6):
- Adra1d (adrenergic receptor, alpha 1d)
- Adra1a (adrenergic receptor, alpha 1a)
- Calca (calcitonin/calcitonin-related polypeptide, alpha)
- Asic2 (acid-sensing ion channel 2)
- Adra1b (adrenergic receptor, alpha 1b)
- Chrna7 (cholinergic receptor, nicotinic, alpha polypeptide 7)

Identifier: GO:0003025
Synonyms: baroreceptor regulation of systemic arterial blood pressure
Parent terms: is a nervous system process involved in regulation of systemic arterial blood pressure
Child terms with annotated genes: regulation of systemic arterial blood pressure by carotid sinus baroreceptor feedback (5); regulation of systemic arterial blood pressure by aortic arch baroreceptor feedback (1)
